Refractory Lymphoma
Homo sapiens, Harmonizome dataset DisGeNET Gene-Disease Associations

Link: https://www.disgenet.org/browser/0/1/0/C4525060
Set type: disease
Association: gene-disease associations curated from genetic association studies
Measurement: genetic association by data aggregation from genome-wide association and other genetic association studies

Genes (21):
ABCB1, ABCC1, ABCC2, ABCC3, ABCC5, ALB, ARR3, CASR, CD19, CXADR, GSTP1, KLHL1, MARCKSL1, NR1I3, PRKAR1A, SPG7, STAT3, SYCE1L, TBC1D9, TRIM13, WLS
